Organism: Homo sapiens
Source: Harmonizome dataset Pathway Commons Protein-Protein Interactions
Set type: interacting protein
Association: protein-protein associations from low-throughput or high-throughput protein-protein interaction data
Measurement: association by data aggregation

Genes (2750):
SNRNP70, MYL12B, RPTN, RPS21, HLA-B, EIF4G1, GABARAP, LRRC40, H2BC9, ACAD9, NPEPPS, TRIP13, SCO2, CLSPN, ARF6, TTN, DOK3, GPRASP2, PSMC5, AP1G2, DTD1, TSC1, EXOSC4, RAB10, HSPA8,
MAGED1, ZYX, RPL23, ATP2B4, STK11, DDX1, MAP4K3, ADRM1, TBP, PIK3C2B, PFKFB3, GOPC, ATP5MK, CAVIN1, HSPA5, HNRNPUL2, TBCD, ZNF121, BCAS2, DPY30, KRT7, PARP1, TP53BP2, RBM42, PXN,
ATAD3B, LMO7, SF3B1, TXNDC5, KRT14, MCM4, FARSB, TOP2A, CSTF1, TRPV4, STK4, PRPH, PFKP, SNX12, PSMB1, REEP4, DCAF7, OLA1, CHUK, SRSF1, SNRPA, DAGLB, XPOT, ATXN2L, ZC3HAV1L,
PAFAH1B3, HNRNPK, TUBB4A, THRAP3, PTPN1, EEF1A2, MYC, ILF3, ANAPC1, KLC4, TRAP1, SIPA1L3, CGN, MTX1, RAB11B, RAC1, RPL18A, UBE2NL, NDUFS2, RPS27L, ATP2B1, MEMO1, SLC8A2, SCAF8, TUBB6,
NDUFA8, FAU, ACSL4, VCL, AP2B1, MKI67, ACSL1, H1-0, PRKAR2A, CCT4, NIBAN2, MED23, OGFOD1, ADH4, ZMPSTE24, GLUD1, KPNA2, PGM2, PARD6B, PTOV1, RFC3, PGRMC2, IGHG2, H2BC13, SLAIN2,
CSK, NCLN, ZCCHC8, PDIA4, RIPK3, TIAM1, CWC22, DISC1, CKB, RPL23A, AASS, GRAP2, MACROD1, KRT76, RPL7A, UBD, TFDP2, ACSL5, SCAP, MCTS1, BUB3, RPL18, ATRIP, PPP4C, YWHAH,
SYNCRIP, LRBA, CCT6A, KHDRBS2, PRSS1, CAND2, DDB1, SEC24A, PAICS, RAB4A, PRPS1, GP1BA, R3HCC1, ADNP, MYO5C, HPSE, RAB21, ATIC, GAB2, PSMA5, AURKB, MYO1C, STAMBP, PRPF38B, LENG9,
ALDOC, HSP90AB1, SLC25A6, CEP57, LIMS1, STAT3, H2BC12, TRA2B, ELANE, FLCN, KRT82, PIK3CA, PAPOLA, BAX, TJP2, TPX2, DENND1A, SMARCD1, RAP1B, NUP214, DARS2, SIPA1, PLCG1, UTRN, STK3,
HBS1L, YAE1, RAB35, PSMG1, FERMT2, ATG13, PAK2, SKA3, CSE1L, PRKACA, TRAT1, MSH6, HSD17B10, COPB1, SLC8A1, MAP4K5, R3HDM1, SCOC, H2BC17, NIPSNAP2, GTF3C3, TUFM, FBXO6, AP2S1, VCP,
PSMD12, CYFIP1, RSU1, ATR, PARVA, STAMBPL1, GTF3C4, SARNP, PCNA, WNK4, U2AF2, PHC1, AKAP13, WDFY3, ATG16L1, NOP58, EIF4A2, SMARCA5, ANK2, HDAC4, TNK1, CARD10, TLN2, DCUN1D1, PGAM1,
FAR1, APPL1, LARP4, CBS, DHX9, TSC2, NME2, HSPE1, SPTAN1, CALU, COMT, BMP2K, STBD1, RAN, PHF5A, TAF2, TMED10, FAM186B, ITGA4, HSPA7, HEBP2, CHP1, NAP1L4, DNAAF4, PRXL2A,
EHD4, KIF1C, ERBB2, HSPA1B, PRKAA2, STOM, CAT, PGM3, RPF2, NBR1, RBM27, SYNJ1, DSC1, USP8, AURKA, NF2, OSBPL3, NME1, H2AC25, DLST, DNAJC10, PSMD3, LAS1L, NSF, TSLIG3A,
ADAR, POT1, RPL26, MDM4, RAD52, PSPC1, SEC61B, RAD50, ATP2B2, KNL1, DBR1, GEMIN4, LSM7, PKP1, ALDH7A1, LMNA, KIDINS220, CUL3, PARD6G, PLOD3, GSTP1, PIN1, BTF3, RAB14, PNP,
IQGAP3, PSMD2, MTA2, ERO1A, HIBCH, PCCB, MPP1, SPR, INPP5F, ERCC6L, ACACA, XPO1, SERBP1, JUN, NBN, CLASP1, STAT2, LLGL2, INTS8, CALM1, VPS4A, PML, EEF1A1, ADAMTSL4, TEC,
TP53BP1, SACK1B, EXOSC10, H2AZ2, TRMT1L, H2AC1, PRPS2, TUBA8, ENKD1, CIP2A, NAP1L1, PRPF3, SAP18, FASTKD4, RBM7, LTF, MAP3K3, STK24, ARFIP1, DDX20, PRRC2C, CAPNS1, CENPF, ASS1, TTBK2,
MYH14, YWHAB, AHSA1, SEC61A1, ZC3H4, PIP4K2B, MRPS34, DGAT2L7P, SH3PXD2B, RAF1, MAP1B, FASN, NOMO2, MYL4, OGT, HACL2, RAP1A, NKTR, POLR2A, RSL1D1, TBC1D2B, SPEN, TUT4, PI4KA, TRIM25,
YEATS4, TPM1, PCGF2, CSNK1G1, GFAP, GOLGB1, ATP5F1C, EMG1, DDX6, TMEM160, PTCH2, RTN4, TLK1, TUBB4B, PI4KB, EIF3D, PCBD1, DGKZ, ZFP36, POLR3D, KSR1, LETM2, FBXW11, ACAA1, PHC2,
BROX, NUP107, H4C6, NAA38, CDK11A, LARP1, PTGES2, MAD2L1, ATP5ME, CYCS, USO1, RAB11A, STAM, OPA1, RPL34, SGO2, POLR2C, UTP18, ITGB1, NHS, MED13, CDC16, TAF9, GAPDH, C3,
ACOT8, RRS1, DHRS7, CIRBP, PA2G4, ARCN1, ETFA, CCDC85C, TXNDC12, HNRNPA1, ACTR3, EPHA2, MRPS6, SRSF11, ACTN1, MARS1, MYBBP1A, SPAG5, SART3, PPP2R1B, SOS2, MGME1, TNIK, ARPC5L, CAND1,
MED15, MED17, SRI, SQSTM1, PPP1CC, GSK3A, KCNK3, PSMA3, PRPF4, CDK1, PCBP3, TMOD3, MYCBP2, SMC3, CAPZB, SEPTIN2, SAMD4B, KRT3, DYNC1I2, GEMIN6, ARHGEF6, ATP1A2, PYCR1, DHX16, RAP2B,
CYFIP2, GLI1, PLPBP, MOGS, MAP2K7, GNB1, DNM2, LRRK2, PRMT5, AP3B1, KRT77, VIPAS39, TOMM70, IDS, GMPPA, ARAP1, AUP1, UFL1, SF1, PRKCG, BAG6, GALE, TNFAIP8, ACTG2, NDC80,
SKA2, GAK, POLR2B, CCNC, PIK3CB, SYN2, CDK13, POLDIP3, CEP95, ATP5F1D, CPT2, ACTA1, ARAF, C19orf53, MED25, PNKD, SMCHD1, RBMXL2, IRS4, CDC20, MAN1B1, PLOD2, PNLIP, OTUB1, ARGLU1,
XRCC6, SHC1, CPS1, DOK1, CASP3, PRCC, PLOD1, HMGCS2, RBM10, ANP32A, ALDH8A1, PSMC2, SPATA7, NCOR2, ARHGAP21, SNRPG, GSDME, IGKV1-5, PRPF8, GLB1, LGMN, H2BC5, OSBPL8, FAM27E3, MDN1,
DDX24, SURF4, HDLBP, PDHA1, SNRPF, LBR, WDR1, EIF4E2, BZW2, EXOSC3, PLS3, HLTF, TPM3, EIF4G2, GIGYF2, COASY, MAPK7, PARP8, HSP90AA2P, GYS1, EIF5AL1, MYH9, THAP1, RACGAP1, MYO15B,
STAU1, POLR2E, KCNH2, GRWD1, H2BC12L, RPL22, STK10, UCHL5, RBM12, RPL10, BCAR1, LATS1, IGF2BP1, USP9X, SQOR, RMDN1, TGM2, H3-3A, MAPK1, STMN1, PWP1, PRPF39, DEFA1, LSM14A, CEP250,
COPB2, SNRNP200, PIKFYVE, RANBP9, IDH2, MAP3K11, TUBA4A, HDAC7, MEF2C, KRT15, YWHAG, CPNE1, HAX1, EIF5A, LYPLAL1, LSM12, TBC1D4, NOMO1, LMAN2, GDPD1, HNRNPA0, ARRB1, NOP10, PRKRA, RNF17,
LSM2, WDR33, H2AC4, ANAPC2, NELFA, KRT17, EHHADH, VPS51, PSMA7, QPCTL, H2AC13, OXSR1, CLU, TAF15, CALML5, PIK3R1, IST1, TNPO2, CNP, MTMR12, PLEKHO2, USP39, VAT1, SF3A1, MED29,
KRAS, SRSF5, MVP, PFKL, LGALS7B, H2BC18, HLA-C, SNRPC, KIF11, CLPP, MAP3K10, KRT81, MYL3, RAE1, PYGL, DIAPH1, DCPH1, EEF1G, SRRT, TTI1, CD2AP, RPL3, MAST3, AASDHPPT, STT3B,
DUT, M6PR, DMAP1, ALB, ULK2, GOLGA2, NCOR1, DAZAP1, FSCN1, TAF7, BRD7, S100A9, AHNAK, YARS1, UBB, VASP, PABPN1, SND1, DHRS2, NUP205, HDAC5, CSNK1A1L, FEN1, RPL7L1, UBN1,
SEC13, RPS26, EIF2B4, CDC5L, NDUFV2, EZR, CYB5R4, STX4, FNIP1, FANCI, SLC25A22, DIS3, CAMK2D, PMVK, RPL15, EEF1A1P5, EIF2S2, PFN2, PSMD11, MRPL15, DMBT1, GOT1, RAD23B, CYP2C8, MOV10,
ABCD3, SLC1A5, MLLT11, PSMA1, AGXT, BLVRB, HUNK, SF3B2, NAF1, PUM1, IPO9, RPL8, TIMM10, HDAC6, PGAM5, TCOF1, HRNR, CSDE1, EIF3A, AGO2, CLPB, ARF4, DNAJB12, APOE, LRP1B,
NEK9, CHD1L, RPN1, DPM1, VCAM1, KTN1, SUMF2, MED12, ERH, ANLN, INPPL1, NIPBL, CPSF2, VIM, DNAJB6, MLF1, VPS28, MYO18A, NHP2, OBSL1, GTF3C5, DNAJA4, SLC25A18, SFPQ, DTYMK,
KCNK9, NAXE, NECAP2, GTF3C2, NFKB2, SMARCE1, IGF2BP2, EIF3M, RBMY1A1, XRN1, SLC3A2, ITPRID2, EEF1D, TUBA1C, H1-4, KHSRP, SLC25A13, FLII, GPATCH8, RANGAP1, RECQL4, CDK17, MRTO4, PIP4K2C, RAD17,
GSTA1, KIAA0232, SYNE1, SERPINB2, PPP6C, PABPC4, LYAR, TNFAIP3, HLA-DRA, UBE2N, ING1, RPA2, STAC, PPP3R1, MYLK2, RPL27, SEC23B, MAP2K1, S100A16, TMEM205, TAFAZZIN, NUSAP1, RNH1, SFN, ETV6,
MTREX, MAP4, RASSF2, CDC27, HP1BP3, NOMO3, CLNS1A, DIMT1, HIC2, MLF2, ACTL6A, TMEM161A, DYNC1H1, TRIM28, KIAA1671, SAV1, CDC37, HSPA6, EIF4ENIF1, NIP7, PPP2R5D, TRIM32, IDH3G, MYH7, GANAB,
SLC25A10, IDI1, SLC25A31, DDR1, NFKB1, KRT18, MRPL38, SAG, HDAC1, DDX17, SRPRB, ECT2, RPS6KA3, PLEKHA7, PLCB3, VARS1, CSTB, SSBP1, HADHB, AMPD1, TWF2, CBLB, ULK3, PIGK, ELF2,
ATP5PO, GPC6, SNW1, SPINDOC, CKAP4, ANXA2, GAR1, RPA1, SNX18, RAB8A, RASGRF1, BRIX1, CDIPT, ITGAV, MPP2, LYZ, ENAH, HMGB2, MYL12A, MRPS28, SNRPB, RPS7, WIPF2, RPL14, LLGL1,
PSMD6, CSRP1, NCAPH, SNRPD1, SLC25A1, PPP5C, CNBP, PGK1, ELAVL1, SLFN5, NUDT16L1, ACTR1A, PTRH2, PPM1H, C1orf35, CUL1, ASAP2, RPS12, DMTN, LSM3, SUPT5H, UNC80, TOR1A, RIN1, ACTBL2,
NRG1, STOML2, NBPF8, TGFB1, UVRAG, HBE1, PLEC, ATP6V1G2, GNL3, APAF1, DDX3X, EDC3, SRSF7, RACK1, SMC2, ERCC3, GPI, KHDRBS1, TMEM109, GAPVD1, MAP7, NCK2, ISOC1, EIF2AK2, UNC45A,
KLC3, AZI2, WASL, WNK1, CHTOP, RCHY1, CTSB, HIP1, NAT10, POF1B, CANX, SORBS1, PIK3R2, TNK2, JUP, CDC42EP1, SSB, HBZ, TOR1AIP1, DENND4A, ERLIN2, RO60, CDK3, ARPC4, NAPG,
PRP4K, GSN, RPLP2, SMARCAD1, ACADM, SEC24C, SLC7A5, TRUB1, RPS10, TSR2, SMAP2, WASF2, PFN1, HADHA, TTC9C, MPDZ, CDC42, BRD8, IL7R, PDCD6IP, EIF3J, RANBP1, C8orf33, TKT, STON2,
COQ8A, BAG2, NCBP2, RCN1, VAC14, BLTP3B, ATAD3A, EIF4B, POLR1C, CKMT1A, ATP5PD, MBNL1, NOS2, HSPG2, TRIM21, SLC8A3, PAN2, SOX15, FBXW7, SV2A, MARK3, SMAP1, ARHGAP20, REM1, ATP6V1B2,
UBE3C, WDR36, BANK1, PPP2CB, NCBP1, PPIH, VPS33B, PDIA3, RBBP7, GRPEL1, HDDC2, OAT, VDAC2, SHOC2, ANAPC7, PCNT, VANGL1, SRSF9, DDX21, RPL13A, HK2, SH3KBP1, AFG3L2, GCN1, CBX4,
WIPF3, TSG101, ACO2, CTSA, RANBP2, NCK1, HSDL2, CALCOCO2, MARK2, DNAJA2, RPL5, MRPS22, SRSF4, ARFGEF2, FAN1, CAMKK1, CBR3, TNS2, ATP5PB, PDXK, KRT85, HSPA1L, RPL28, EPS15, SERPINB13,
PIP4K2A, PUS1, SAR1B, CIAO2B, PCYOX1, NACC1, SEPTIN7, BCAR3, H2BC11, CLTC, SYMPK, EIF4A3, DENND4C, TUBGCP2, RPS23, EIF4A1, BOLA2, KRT2, EXOC4, TIAL1, GTPBP4, CSNK2A1, SNRNP27, CDK9, CYLD,
NCKAP1, CRKL, TTC28, HNRNPA3, CPT1A, QARS, RAB11FIP1, YME1L1, PRPSAP2, PTPN23, SDF4, HAUS7, SLIT2, DOK7, TPI1, TRMT61A, SFXN1, RASSF8, EIF2D, RAB5C, MCCC1, FUBP3, PUF60, RDH13, TANK,
TUBB1, MCM6, SNU13, SNRPA1, ARL8B, NDUFS3, GTF3C1, SSRP1, PGAM2, LYPLA1, ROCK1, MEX3C, ENY2, HACD3, RFT1, STXBP3, POLR3H, PLA2G12A, MRPS27, H1-10, POLR2H, PSMD13, TIA1, LONP1, PPIL1,
KRT31, RFC2, HNRNPM, MYL6, ILF2, ACSL3, PKLR, AMOT, GARS1, MYH10, G6PD, HDX, RNPS1, ASAP1, POLR3E, DLAT, SAR1A, RBMX, USP7, RPL27A, GNB2, NAT1, AP3D1, UBC, BUB1,
FN1, MAPKAP1, ANKRD17, PSIP1, VPS54, RND3, MACC1, NPM1, CACNA1S, EIF3K, SPTLC1, SUPT16H, DEFA3, PRDX2, RPL35A, PNN, KRT6A, IPO13, CTNNAL1, MLEC, PAK4, LANCL1, EIF5, POLDIP2, PSMA2,
BAIAP2, GNAI3, CAD, DAB2, NAA10, RAI14, PDCD10, GAREM1, MAGED2, HDHD5, AGPS, TUBGCP3, RABEP1, CLTB, PRPF19, PRKAB1, COPA, RNMT, APMAP, RCC1, IKBKE, FASTKD2, EIF4H, INTS3, ORC3,
SNAP23, KARS1, UBXN1, DSG4, RB1CC1, NUP153, HM13, SRGAP2, NEDD4, NUP160, SLC25A5, RPL13, MRPS23, CNOT12, TF, RPS3A, ACACB, H3C2, TEFM, PLK2, DBN1, RPGR, P4HB, HAT1, ARFGEF1,
LGALS1, CREB1, TRIM29, DPF2, CAP2, GABARAPL2, EPB41, LIMK1, EPB41L1, KRT5, EPS8L2, KIAA0930, HSPA4, PSMD9, TGIF2LY, SCPEP1, RXRB, CTSH, HBG1, DHX36, HSD17B12, CKAP5, PFDN2, FTSJ3, EIF3F,
KEAP1, ANXA11, CDCP1, CELF2, SACM1L, EXOC5, PTK2, USP43, USP15, AGL, MYH13, IRS2, PCM1, HASPIN, SMARCA4, AMOTL1, C18orf32, KRT10, LGALS3BP, PTPRJ, ZNFX1, IRGQ, PAIP2, UBA52, TMPO,
AAMP, RRP12, VAV3, P4HA1, DNAJC11, UBE2C, PPP1CB, KBTBD6, RPL31, EXOSC2, HYOU1, SDC3, FUBP1, RBM4, TAB2, IPO7, RPS28, HNRNPDL, HSPH1, TARDBP, WDR18, RAD9A, RALY, AP3M1, IPO5,
TIMM23, TBL1X, CWC15, RTCB, AGER, ANKRD18A, ESYT2, ABHD12, RFC1, VDAC1, ALDH9A1, SIK3, SEC22B, ANXA7, GNPAT, KIF5B, NUDT21, RICTOR, CHAF1A, NOM1, BRAF, AHCY, GPRIN2, EXOC2, WDR26,
MCM2, AGAP3, PEX19, PCGF6, MARK4, BEX3, TSR1, GNB1L, ARF5, CSNK1E, MED27, PCMT1, CBX3, UBE3A, CSNK2A2, RPL32, CERS1, BAG4, ATG7, PPP2R2A, MED8, PDCD6, FKBP10, TECR, POFUT1,
MAPK3, SET, BCL2L2-PABPN1, RALGPS2, NUP88, VSIG8, NACA, SHROOM3, HRAS, DHX29, DOCK5, PPP2R1A, CDK4, CNOT10, RPS8, PICALM, GMPS, TNPO3, ABAT, ZNF281, FBXO22, PSMC1, RAB2A, FOXO3, SCCPDH,
RPL37A, MRPL43, PTBP3, IRAK1, ODR4, ESYT1, SRSF2, UBR2, RAB5B, DDX52, SUGT1, GALK1, CAMK1D, SRSF6, MYH1, HEXA, TBC1D3, HLA-DRB5, CSTF2, EHMT1, PPM1B, HLA-DRB4, SSUH2, CLTCL1, CDKN2AIP,
SIPA1L2, AMPD2, CAPZA1, NUF2, KRT1, H1-2, STAT5B, P3H1, SF3A3, PPP1CA, CYB5B, FARSA, TBC1D1, TFG, TLN1, SDHB, KRT78, TIMELESS, HSPA12A, RPL7, LSM6, PSMD1, CLIC1, GOLGA7, NHERF1,
GIGYF1, TRMT6, GSTK1, H2AC19, KPNA3, RPN2, PTPN13, ACTG1, STUB1, TPH2, RADIL, RPL19, CLASP2, MED20, CARM1, IQGAP1, EIF3B, MMS19, DSG1, C10orf90, C1QBP, LAMP1, KLHDC2, RAP2C, TEX10,
PTK2B, MED16, TOR1B, CCDC124, HNRNPH2, HDAC3, CC2D1A, BTRC, KIF23, ZFP36L2, CNOT1, COPG1, NCAPD2, MAPRE1, CDCA4, GAB1, PRKCB, FBXW8, RPL24, SCYL2, SMC1A, HMGA1, TXN, CAMKK2, CACYBP,
ATP1B3, CSNK1A1, ASAH1, SLC25A3, RPS6KA4, WBP2, DDX18, TUBB2A, KPNB1, YBX1, R3HDM2, RBM15, RAB7A, UMPS, GRSF1, RFX1, RBM28, RPL21, SRP9, AP2A1, RGS3, CORO1C, TUBGCP4, RFC4, SNRNP40,
NDUFA5, RPS9, RAB3GAP2, SYNJ2BP, POLR1G, CLINT1, PRKCI, PAFAH1B2, AK2, GSK3B, PPL, PSD4, U2SURP, MAST2, EPB41L2, MCMBP, KRT6B, NONO, H1-6, SHMT2, PRKAG2, S100A4, STAT1, WDR11, MAP3K1,
KIRREL1, DDX5, FDFT1, LRPPRC, NDUFB4, CPSF6, RPS11, SNAPC4, SPTBN1, PSME4, FRS2, CLIC2, MED13L, FLOT1, ACAT1, MCCC2, PABPC1, RBM17, KCNAB1, KRT19, RPL17, KPNA4, EWSR1, PPFIA1, KYNU,
RPL35, IPO8, RECQL, EIF6, PSMB3, EPHX1, COX6C, PURA, UBA5, PPP2R2B, DFFA, RPS2, GNB3, KRT80, EGFR, LARS1, DYNLL1, PKM, TP53, RAD23A, NQO2, NDUFAF3, GCDH, SHROOM2, FAM91A1,
TUBA3E, ASPH, CTNND1, ATP5MF, YBX3, KYAT3, DGKE, ELOC, HNRNPC, NRAS, H3-4, YES1, CAPG, GSS, DNM1, MACROH2A1, KIF2C, PSMB4, SCML1, WDR62, CSNK1G2, GNB4, PIK3AP1, HNRNPA2B1, PYGB,
GART, MLLT3, NUP155, MTHFD1, SAMHD1, RPS4X, VPS26A, PSME3, CAPN1, CMBL, ARL8A, CPVL, DHX15, PTPN11, GPRC5A, PGRMC1, IGF2BP3, FHL2, TRAFD1, BRD4, NEDD8, RUVBL1, PPP3CB, MRE11, VPS45,
DDX39B, NUFIP2, RCOR1, RNF2, NTPCR, PDCD5, QPCT, RPLP1, MAPK8, E2F1, SYNGR1, CALR, SF3B4, UPF1, BZW1, EIF3I, PKP3, PEBP1, HIRA, PRDX6, ANKHD1, ELP1, SNRPD2, IDH1, DHRS7B,
SKIC8, CBL, PPT1, ELOB, CGNL1, BCAP31, ANKS1A, ALDH1B1, RUBCN, UBASH3B, SPIN3, CAV1, YLPM1, FTH1, EPHB4, ACTN2, ZBTB7C, TUBB, RBM39, MAX, RAPGEF6, PABPC3, H2AC21, NSMAF, RAPGEF2,
WWTR1, COX5A, HCFC2, ZRANB2, FANCD2, RBM4B, LCP1, WDR5, MED9, ABCE1, CAPRIN1, ZC3H18, SLC2A1, ATP5MG, PRTN3, RFX5, FHOD1, RPS6, PKN2, ERRFI1, CCAR1, SMARCB1, RAC2, DDX3Y, UBE2L3,
EPB41L3, RPL12, PPP2R2D, DYNC1LI1, PPA1, COX17, EDC4, NCOA7, CLPTM1, SART1, DHCR7, PDLIM5, LAMB2, FAM120A, PLK3, SCAMP3, TK1, HMGB1, ZNF510, H1-5, FAF1, RPS18, GATAD2A, SNRPD3, TAB1,
EPN1, MED14, NDUFA13, MTHFD2, DOCK8, SUCLG1, VPS33A, EHD1, CNDP2, UBR4, ZNG1F, PPM1D, ATXN1, KANK2, CDC25B, LUZP1, TBC1D22B, PCBP2, PHKB, CAPN2, EIF3L, IARS1, PTCD3, EIF3H, TGM1,
WRNIP1, F7, MSH5, LRRC1, STIP1, PLRG1, EIF2S1, DCTN2, RPS17, TBC1D22A, PSMA4, CDK14, TBC1D15, TBC1D5, GAREM2, DYNLL2, BCKDHA, HSF1, ACTN3, NCKIPSD, RAVER1, NUCLEOLIN, AMOTL2, MCM7, CHMP2A,
PPP3CC, TENM3, ARPC3, GNAS, AIMP1, YTHDC2, GIT1, ZNF638, ACOX1, H2BC14, SDHA, UBL4A, EXOSC5, GTPBP1, DAD1, UBE2S, NDUFS1, USP24, POLE, MED4, TOMM22, HNRNPL, KRTCAP2, USP42, YWHAQ,
THOC1, VTN, NDUFAF4, LUC7L2, SUMO1, RRP1, EXOSC1, FLNA, FTO, PRPSAP1, SHC2, OCIAD2, S100A7, PTPN14, IGHA1, PCCA, SRP68, ERP29, MTOR, PMS1, HGS, RNF32-DT, SDCBP, DNAJB11, PRH2,
CELF1, TUT1, TAF5L, DARS1, MAGI3, H2BC26, ZC3HC1, ARRB2, NOLC1, SSR4, CEP170B, ERLIN1, TM9SF2, TBK1, H2AC6, PIK3R4, UQCRC2, TGM3, HNF1A, EIF3C, TYSND1, PSMC3, MYH2, PKN1, POLR1B,
RPL6, ARHGEF2, TMED9, SMN2, YWHAZ, CLCC1, RAB1A, NAA15, NUP50, PMS2, TBL1XR1, CRTC2, YAP1, HUWE1, ALDH2, UPF2, CSNK1D, PSMA6, HDAC9, GLA, MAPK14, DGKG, RAD18, IDH3B, DAP3,
PKP2, CIAO1, ACOT13, KAT8, PPM1A, RPS6KA6, NIF3L1, LPCAT1, ATP2B3, RPLP0P6, ACTB, H2AC14, CADM1, SPIN1, RNF130, SH3BP4, SLC25A4, KRT75, AKT1, MYH11, RPS15, HSPBP1, TANC2, GPC4, TTYH2,
EEF2, SERPINB3, PTBP1, SLC25A12, EEF1B2, PELO, IDH3A, WDR45B, TPD52L1, COA6, HSPA9, PPP2R5C, RUVBL2, PDAP1, GRIP1, MPO, CDK7, PARVB, PRKAB2, RBBP6, RPL36A, TARS2, ARG1, GRB2, RTRAF,
EIF4E, TRA2A, EIF2AK4, GLRX3, CLPX, MATR3, EIF4G3, AFDN, RPL10A, CPSF3, CEPT1, UBE2R2, RRBP1, ABCF1, PRDX1, TNRC6B, VGF, HSPA4L, TIPIN, RPS6KB2, FBL, LASP1, PRKCSH, STAB1, H2BC21,
SHKBP1, HELLS, CDK19, GEMIN5, CCN1, KANSL1, WDR44, ACSM3, MIF, LEO1, GYG1, ENO2, SERPINB4, H1-1, MLST8, XPO5, ANXA5, SH3RF1, ATG3, DNAJB1, CNGA3, MAP3K7, IGLC1, COX4I1, CAMK2G,
EIF3E, DECR1, CDK16, EIF3G, RDH11, ITSN2, IQGAP2, SCRIB, ASNS, BAG3, RBM14, CRTC3, GPS2, SKP1, MRPL13, DYNC1LI2, RPS24, RPS14, NUDC, P4HA2, DEPDC7, HNRNPH3, ABLIM1, COPG2, ATP5IF1,
NHERF2, DDX41, SSBP3, HSD17B4, H2AJ, PLAA, IRS1, LIN7C, CSNK2B, EFNB1, POLR1A, PARD3, PDCD2, BUB1B, ALG1, SNAPIN, PSTPIP2, CYB5R3, FAF2, ARL1, SRM, SRRM2, TWF1, CDSN, TNFAIP2,
CCT8, PALS1, PDHB, DNAJC13, RPS4Y1, PRMT1, MSI2, ACLY, DPM3, SH3PXD2A, KRT32, NOC3L, SLC1A2, GSTO1, PPIA, AKR7A2, VTA1, FAM13B, RPS13, MYO1D, NDUFS7, PHB2, MARK1, LRWD1, RPP30,
SRC, H2BC7, B3GNT1, SNX2, SPAG17, TTC1, GDI2, HLA-DRB3, HNRNPF, DNAJA1, TRIM45, RPS3, CLIC5, DIDO1, DACT1, SETD1A, CTPS1, DOCK11, RBBP5, MARCKS, PSMD5, RBM45, GULP1, PFKM, RPL38,
ALDOA, RPS19, SCFD1, PRKN, SLC25A11, ARHGAP45, NQO1, HPRT1, CCT5, ETF1, CHEK1, DYRK1A, PRKAG1, CYP4Z2P, IGHM, TPM4, RCBTB1, TAGLN2, SREK1, PLAAT4, PCBP1, FAM53C, ATP2A2, SYK, FIP1L1,
SKA1, FKBP8, PTPN18, ABCB7, SLC37A4, PCK2, KIF1B, UBR5, LMBR1, PSMB2, RBM19, LDHA, SNX27, WIPF1, ERAL1, ROCK2, ARHGEF28, SSR3, ALDH3A2, MED26, IRAG2, CYP51A1, CCT3, POLD1, MYL1,
NSDHL, RPS15A, SEC31A, ABCF3, HNRNPR, KRT35, DRG1, RBFA, CCNB1, RPS29, TSLIG3B, WDR77, TARS1, DOCK4, SFI1, CTSD, EIF5B, SIN3A, FGD6, CCT2, RPL29, RBBP4, SF3A2, FN3KRP, MTPN,
PRKCZ, COPE, CHLSN, PIM1, APLP1, PIK3C2A, CDK5, ZNF839, HBG2, RPS20, LRFN4, FUS, MCM3, PSMC4, FKBP4, HTATSF1, TUBA1B, IGKC, TBCB, SRRM1, CTSG, AJUBA, S100A8, DKC1, KRT4,
SAFB2, FLOT2, PYCR3, ABHD10, ACTN4, SLK, HSP90B1, PPFIBP1, SERPINH1, SNCA, SEH1L, UQCRC1, HIP1R, EXOSC9, KCTD12, HDAC2, NOP56, ATP5PF, MYO9A, PSMD4, IGF2R, BSG, USP54, ZW10, PIP,
EIF5A2, SLC30A7, DNAJC7, TOPBP1, CORO1B, KRT71, ZNF546, ECH1, RASAL3, SNX3, EIF2B2, ACTA2, MYO9B, IGLC2, GARRE1, VAMP3, GPAT4, NLRX1, DDX47, RPLP0, ADH1B, COPRS, PRKCA, TFAM, RAP1GAP2,
ECPAS, CDK11B, MAP3K5, STRAP, TMEM33, PCID2, HSP90AA1, VAPA, ITGA5, MAGEE2, WWC1, RAB6A, USP10, AFG2A, PYCR2, LMNB1, RAB39A, GTF2I, CSTA, MRPL19, DNAJA3, RPS5, EPRS1, RPS16, TFRC,
CPSF1, YTHDF2, AZGP1, DCD, RPL10L, CTTN, DDX4, NIPSNAP1, TUBB3, DDX42, ALYREF, KIF4A, RPL36, SMC4, ABL1, CCDC6, PTPN12, MAP2K2, TIMM44, MAD1L1, ANXA4, SLC16A1, KRT24, PSMG2, PLEKHA5,
ST13, DHX57, STRBP, CPSF7, BCR, NOA1, UBL5, ZC3HAV1, CNN3, VAMP8, IGHG1, RPS6KA1, ELOA, NAPA, KRT8, SNRPE, ARHGEF1, KLC1, MON2, ERP44, S100A11, SGPL1, NUP133, AP2A2, HNRNPD,
HNRNPU, GM2A, DNM3, FIS1, PFKFB2, HSPB1, RBM25, RPL30, TTLL12, TRIP11, TOMM34, COXFA4, RTKN, CDK18, KRT16, NUP188, RANBP6, NF1, RAP1GDS1, CLTA, ERCC1, INPP4B, ACP1, EPDR1, ILK,
G3BP2, PRKAA1, TUBA1A, APOBEC3B, LRP4, MST1R, KCNK15, FER, SUMO2, IPO4, LDHAL6A, AARS1, TNPO1, HIGD1A, PLK1, BAZ1A, NSUN2, KRT6C, HCFC1, KIF2A, GLDC, MCM5, THOC6, APEX1, INTS6,
CFL1, AP3S1, FKBP1A, HBA2, IGLC6, SORBS2, H2AC20, DDOST, LYPLA2, MPRIP, PDLIM7, NUP93, RPSA, PRKCD, EP400, ACD, GTF2B, CHD4, MOB1A, NAV1, MEX3B, SERPINA12, IMPDH2, MED24, ITPK1,
SENP3, VPS36, ATP5F1B, ARR3, PPP1R12A, STAG2, EEF1E1, UGDH, TRRAP, GBF1, ORC2, AKR1C1, SSR1, CALD1, SF3B3, AP1B1, MELK, CPM, MRPS9, SERTAD4, CSN2, NISCH, NUDT1, PEF1, SLIRP,
PELP1, MDH2, HNRNPUL1, POFUT2, SIK2, SMARCC1, SRPK1, FBXO4, FAM162A, PTMA, MYH3, DES, RARS1, TIMM50, SH3RF3, H2BC15, CHERP, NEFH, INTS1, PHGDH, U2AF1, TTC27, BRD2, TBKBP1, ARF1,
NDUFA9, ERCC6, BMI1, TYMS, EIF2B3, MAIP1, NUMA1, ACTC1, SAFB, DCAF1, AGO1, RPS27, ACTR1B, IGF1R, FLG2, BID, RAB11FIP5, LSR, CEP164, CWC27, LMAN1, DHX30, PRPF6, RBM34, RPL4,
ACIN1, RAB33B, NARS1, SUB1, FLNC, CDK2, CHCHD6, CPA1, PATJ, PES1, KANK1, ARID1A, IMMT, HK1, H2BC3, SOS1, CDC23, BTAF1, POTEKP, XRCC5, TPR, AP2M1, PHC3, H2AC12, HIVEP2,
CHD8, STT3A, STK38, BIN1, RAB11FIP2, APRT, ANXA1, NADK, PHB1, HNRNPAB, PTGES3, PTBP2, CDC25C, SPTLC2, RPL11, GABARAPL1, PRR5, ARHGAP1, DNM1L, LRRC15, SIK1, HUS1, DDX19A, EBNA1BP2, HNRNPH1,
RNGTT, WDR3, GID8, ALDH18A1, NUP62, YBEY, RAB1B, EIF2S3, NDUFA2, NDEL1, RBM3, CSTF3, BYSL, ARL2, TCP1, MSH3, LRRC59, TM9SF4, KLC2, DEFA4, COPS5, CCDC158, PRDX4, PIK3R3, TMED2,
EPS15L1, ATG4B, EXOC7, FANCG, UBAP2L, CNN2, PRKDC, ADAM22, DSC2, H1-3, ELMO2, TMC1, LRRC47, TUBA3C, EXO1, TUBB2B, NXF1, NKRF, PDZD11, FERMT3, PRPF40A, CHMP4B, DDX39A, CDKN1B, RAD1,
DDX19B, PACS1, MSL2, TEAD3, H2AC7, LDHB, SMG1, RPL26L1, AKAP8L, NSUN5, PTGS2, LETM1, G3BP1, SRP72, PDPK1, PPP1R2, PPID, SRSF3, DNMT1, SEC23A, TCERG1, RIF1, WASF1, BCLAF1, MTDH,
RPA3, ARHGAP12, VPS35, TUBG1, SAMD4A, EPPK1, ATP1A1, PDIA6, CHCHD3, QKI, AIMP2, SETX, HEATR1, HLA-DRB1, UBE2M, RAB15, CCT7, CRTC1, H2AX, SRP54, LARP4B, MYO1B, SARS1, HBD, AKAP8,
XRN2, SAXO6, PRDX3, AKT1S1, GP1BB, BASP1, RCN2, ANKFY1, ENO1, MED12L, HECTD1, MYCBP, KRT9, EMD, FERMT1, CDC73, ESD, MSN, BAD, CNOT3, SRSF10, RDX, GLI3, PSMC6, MACF1,
CTNNA1, CBY1, EFTUD2, KDM1A, POLR1E, GUCY2F, DDX27, REEP1, PGAM4, KIF26A, SUCLA2, SH2D5, PSMB5, FLNB, DSP, AAK1, LIMA1, MSH2, SRP14, PPP2CA, KRT33B, CDC25A, RING1, NOP2, RFC5,
CAP1, SOD2, PHLDB2, CSNK1G3, CHD7, NELFB, HSPD1, MRPL12, ATXN10, MLH1, LIN7A, TOP1, RCC2, POLR1F, SUGP2, NUAK1, SEPTIN9, MTA3, MRPS31, FKBP5, CCDC47, WDHD1, SLC2A4, NUP210, ACTR2,
RASAL2, KIF21A, DLD, MAP2K4, MAP3K2, ANP32B, TMX1, ATP5F1A, CHTF18, CS, UCK2, PC, SIRPA, RPS25, SMARCC2, UBA1, APOBEC3C, SAMSN1, CAPZA2, KRT13, WDR6, RB1, CEP170, SEC24B, AIFM1

Gene set: YWHAE
tyrosine 3-monooxygenase/tryptophan 5-monooxygenase activation protein, epsilon. This gene product belongs to the 14-3-3 family of proteins which mediate signal transduction by binding to phosphoserine-containing proteins. This highly conserved protein family is found in both plants and mammals, and this protein is 100% identical to the mouse ortholog. It interacts with CDC25 phosphatases, RAF1 and IRS1 proteins, suggesting its role in diverse biochemical activities related to signal transduction, such as cell division and regulation of insulin sensitivity. It has also been implicated in the pathogenesis of small cell lung cancer. Two transcript variants, one protein-coding and the other non-protein-coding, have been found for this gene. [provided by RefSeq, Aug 2008] (NCBI Entrez Gene Database, 7531)
Link: http://www.ncbi.nlm.nih.gov/gene/7531
